Organism: Homo sapiens
Source: miEAA, miRWalk Organs mature

microRNAs (6):
hsa-miR-616-3p, hsa-miR-1-3p, hsa-miR-222-3p, hsa-miR-221-3p, hsa-miR-195-5p, hsa-miR-21-5p

microRNA set: Carotid Arteries
